GO term: protein sequestering activity
Species: Aspergillus nidulans FGSC A4
Database: Gene Ontology annotations
Description: Binding to a protein to prevent it from interacting with other partners or to inhibit its localization to the area of the cell or complex where it is active.
Identifier: GO:0140311
Parent terms: is a molecular sequestering activity
Aspect: molecular function
Evidence codes: IBA biological aspect of ancestor; IEA electronic annotation

Genes annotated directly (4):
- ANIA_00409 (leucine-rich repeat domain-containing protein): enables, IBA
- ANIA_03659 (LIM domain protein): enables, IBA
- ANIA_07554 (oxidative DNA demethylase): enables, IEA
- pfy1 (profilin): enables, IEA
